Organism: Rattus norvegicus
Source: Rat Genome Database disease ontology annotations
Evidence codes: IDA direct assay; ISO sequence orthology

Genes annotated directly (40):
- Oplah (5-oxoprolinase (ATP-hydrolysing)): ISO from ClinVar PMID:25741868
- Spop (speckle type BTB/POZ protein): ISO from ClinVar PMID:25741868
- Atp1a3 (ATPase Na+/K+ transporting subunit alpha 3): ISO from ClinVar PMID:22924536
- Mefv (MEFV innate immunity regulator, pyrin): ISO from ClinVar PMID:10090880
- Rbbp5 (RB binding protein 5, histone lysine methyltransferase complex subunit): ISO from ClinVar PMID:25741868
- Ldlr (low density lipoprotein receptor): ISO from ClinVar PMID:10668928
- Nlrp3 (NLR family, pyrin domain containing 3): ISO from ClinVar PMID:25741868
- Raf1 (Raf-1 proto-oncogene, serine/threonine kinase): ISO from ClinVar PMID:17603482
- Gck (glucokinase): ISO from ClinVar PMID:19790256
- Lpl (lipoprotein lipase): ISO from ClinVar
- Slc5a2 (solute carrier family 5 member 2): ISO from ClinVar PMID:14569097
- Dld (dihydrolipoamide dehydrogenase): ISO from ClinVar PMID:11186938
- Stag1 (STAG1 cohesin complex component): ISO from ClinVar
- Fbn2 (fibrillin 2): ISO from ClinVar PMID:17576681
- Ripk1 (receptor interacting serine/threonine kinase 1): ISO from ClinVar PMID:25741868
- Kcna1 (potassium voltage-gated channel subfamily A member 1): ISO from ClinVar PMID:28492532
- Mpo (myeloperoxidase): ISO from ClinVar PMID:15108282
- Hmbs (hydroxymethylbilane synthase): ISO from ClinVar PMID:25741868
- Mecp2 (methyl CpG binding protein 2): ISO from ClinVar PMID:10508514
- Palb2 (partner and localizer of BRCA2): ISO from ClinVar PMID:25741868
- Gfap (glial fibrillary acidic protein): ISO from ClinVar PMID:25741868
- Abca4 (ATP binding cassette subfamily A member 4): ISO from ClinVar PMID:11017087
- Il21r (interleukin 21 receptor): ISO from ClinVar PMID:22235133
- Depdc5 (DEP domain containing 5, GATOR1 subcomplex subunit): ISO from ClinVar PMID:23542697
- Dnase1l3 (deoxyribonuclease 1L3): ISO from ClinVar PMID:25741868
- Socs1 (suppressor of cytokine signaling 1): ISO from ClinVar PMID:25741868
- Msh2 (mutS homolog 2): ISO from ClinVar PMID:15849733
- Trpa1 (transient receptor potential cation channel, subfamily A, member 1): IDA PMID:24291101
- Kdm5c (lysine demethylase 5C): ISO from ClinVar PMID:19826449
- Nod2 (nucleotide-binding oligomerization domain containing 2): ISO from ClinVar PMID:11385576
- Nono (non-POU domain containing, octamer-binding): ISO from ClinVar PMID:25741868
- Alg1 (ALG1, chitobiosyldiphosphodolichol beta-mannosyltransferase): ISO from ClinVar PMID:25741868
- Actg1 (actin, gamma 1): ISO from ClinVar PMID:25741868
- Lrba (LPS responsive beige-like anchor protein): ISO from ClinVar PMID:25741868
- Efemp1 (EGF-like fibulin extracellular matrix protein 1): ISO from ClinVar PMID:28492532
- Tusc3 (tumor suppressor candidate 3): ISO from ClinVar PMID:28492532
- Spink1 (serine peptidase inhibitor, Kazal type 1): ISO from ClinVar PMID:10691414
- Mvk (mevalonate kinase): ISO from ClinVar PMID:16197847
- Creld1 (CRELD disulfide isomerase 1): ISO from ClinVar PMID:25741868
- Scn2a (sodium voltage-gated channel alpha subunit 2): ISO from ClinVar PMID:25741868

Further genes annotated to more specific terms (1):
Cebpe

Disease: Abdominal Pain
Sensation of discomfort, distress, or agony in the abdominal region.
Identifier: DOID:9005734
Synonyms: Abdominal Pains; Colicky Pain; Colicky Pains
Parent terms: is a Pain; is a Digestive Signs and Symptoms
Child terms with annotated genes: immunodeficiency 108 (1)
